Relations of Homo sapiens KATNIP in curated interaction databases, through Pathway Commons

KATNIP interacts with AHNAK (IntAct) [PMID 26714646]; AIFM1 (IntAct) [PMID 26714646]; AKAP8L (IntAct) [PMID 26714646]; ASAP2 (IntAct) [PMID 26714646]; ATAD3A (IntAct) [PMID 26714646]; ATG16L1 (BioGRID) [PMID 37689310]; BAG2 (IntAct) [PMID 26714646]; BCKDHB (IntAct) [PMID 26714646]; BSN (IntAct) [PMID 26714646]; CAD (IntAct) [PMID 26714646]; CALML5 (IntAct) [PMID 26714646]; CDKN2A (IntAct) [PMID 26714646]; CEP290 (IntAct) [PMID 26714646]; CEP78 (IntAct) [PMID 26714646]; CFAP74 (IntAct) [PMID 26714646]; CILK1 (IntAct/BioGRID) [PMID 26714646, 27173435, 32707033]; CLTC (IntAct) [PMID 26714646]; CLUAP1 (IntAct) [PMID 26714646]; CPVL (IntAct) [PMID 26714646]; CUL2 (IntAct) [PMID 26714646]; DDB1 (IntAct) [PMID 26714646]; DNAJA1 (IntAct) [PMID 26714646]; DNAJA2 (IntAct) [PMID 26714646]; DNAJB6 (IntAct) [PMID 26714646]; EDC4 (IntAct) [PMID 26714646].
KATNIP interacts with ELOB (IntAct) [PMID 26714646]; ELOC (IntAct) [PMID 26714646]; EMD (IntAct) [PMID 26714646]; FEM1B (IntAct) [PMID 26714646]; FLNA (IntAct) [PMID 26714646]; HAL (IntAct) [PMID 26714646]; HNRNPH1 (IntAct) [PMID 26714646]; HNRNPL (BioGRID) [PMID 28611215]; HSPA4L (IntAct) [PMID 26714646]; IFT172 (IntAct) [PMID 26714646]; IFT20 (IntAct) [PMID 26714646]; IFT22 (IntAct) [PMID 26714646]; IFT25 (IntAct) [PMID 26714646]; IFT27 (IntAct) [PMID 26714646]; IFT46 (IntAct) [PMID 26714646]; IFT52 (IntAct) [PMID 26714646]; IFT56 (IntAct) [PMID 26714646]; IFT57 (IntAct) [PMID 26714646]; IFT70A (IntAct) [PMID 26714646]; IFT74 (IntAct) [PMID 26714646]; IFT80 (IntAct) [PMID 26714646]; IFT81 (IntAct) [PMID 26714646]; IFT88 (IntAct) [PMID 26714646]; IRS4 (IntAct) [PMID 26714646]; KATNA1 (IntAct) [PMID 26714646].
KATNIP interacts with KATNAL1 (IntAct) [PMID 26714646]; KATNB1 (IntAct/BioGRID) [PMID 26714646, 37689310]; KATNBL1 (IntAct) [PMID 26714646]; KHDRBS1 (IntAct) [PMID 26714646]; KIF11 (IntAct) [PMID 26714646]; KIF2A (IntAct/BioGRID) [PMID 26496610]; KMT2D (IntAct) [PMID 26714646]; KRT74 (IntAct) [PMID 26714646]; KRT84 (IntAct) [PMID 26714646]; LGALS7 (IntAct) [PMID 26714646]; LGALS7B (IntAct) [PMID 26714646]; LLGL2 (IntAct/BioGRID) [PMID 26496610]; MAD2L1 (IntAct) [PMID 26714646]; MAK (IntAct/BioGRID) [PMID 26714646, 27173435, 32707033]; MAPK1 (IntAct) [PMID 26714646]; MCCC2 (IntAct) [PMID 26714646]; MDH2 (IntAct) [PMID 26714646]; NACA (IntAct) [PMID 26714646]; NME2 (IntAct) [PMID 26714646]; NUDC (IntAct) [PMID 26714646]; OBI1 (IntAct) [PMID 26714646]; PARP1 (IntAct) [PMID 26714646]; PCBP2 (IntAct) [PMID 26714646]; PCNA (IntAct) [PMID 26714646]; PFN1 (IntAct) [PMID 26714646].
KATNIP interacts with PGAM5 (IntAct) [PMID 26714646]; PGK1 (IntAct) [PMID 26714646]; PPP2CA (IntAct) [PMID 26714646]; PPP2R1A (IntAct) [PMID 26714646]; PPP2R2A (IntAct) [PMID 26714646]; PRDX3 (IntAct) [PMID 26714646]; PRDX6 (IntAct) [PMID 26714646]; PRKAA2 (BioGRID) [PMID 31900314]; PRKDC (IntAct) [PMID 26714646]; PSMC1 (IntAct) [PMID 26714646]; PSMD3 (IntAct) [PMID 26714646]; PTPRU (IntAct) [PMID 26714646]; PYCR3 (IntAct) [PMID 26714646]; RAD50 (IntAct) [PMID 26714646]; RBM10 (IntAct) [PMID 26714646]; RCN2 (IntAct) [PMID 26714646]; RPL22 (IntAct) [PMID 26714646]; RPL23 (IntAct) [PMID 26714646]; RPS15A (IntAct) [PMID 26714646]; RPS16 (IntAct) [PMID 26714646]; RPS18 (IntAct) [PMID 26714646]; RPS23 (IntAct) [PMID 26714646]; RPS27 (IntAct) [PMID 26714646]; RPS27A (IntAct) [PMID 26714646]; RPS3A (IntAct) [PMID 26714646].
KATNIP interacts with RPS6 (IntAct) [PMID 26714646]; RUVBL1 (IntAct) [PMID 26714646]; RUVBL2 (IntAct) [PMID 26714646]; SEC61A1 (IntAct) [PMID 26714646]; SEMG2 (IntAct) [PMID 26714646]; SF3B3 (IntAct) [PMID 26714646]; SFPQ (IntAct) [PMID 26714646]; SLC25A22 (IntAct) [PMID 26714646]; SLC25A3 (IntAct) [PMID 26714646]; SLC25A6 (IntAct) [PMID 26714646]; SSBP1 (IntAct) [PMID 26714646]; SUGT1 (IntAct) [PMID 26714646]; TBC1D4 (IntAct) [PMID 12421765, 14681467]; TKT (IntAct) [PMID 26714646]; TPI1 (IntAct) [PMID 26714646]; TRAF3IP1 (IntAct) [PMID 26714646]; TUBA1A (IntAct) [PMID 26714646]; TUBA1C (IntAct) [PMID 26714646]; TUBB4A (IntAct) [PMID 26714646]; TUBB4B (IntAct) [PMID 26714646]; UBA1 (IntAct) [PMID 26714646]; UBC (IntAct) [PMID 26714646]; USP7 (IntAct) [PMID 26714646]; USP9X (IntAct) [PMID 26714646]; VIRMA (BioGRID) [PMID 29507755].
KATNIP interacts with WDR26 (IntAct) [PMID 26714646]; XPO1 (BioGRID) [PMID 26673895]; XRCC5 (IntAct) [PMID 26714646]; YBX1 (IntAct) [PMID 26714646]; YWHAG (IntAct) [PMID 26714646]; YWHAQ (IntAct) [PMID 26714646]; YWHAZ (IntAct) [PMID 26714646].